# Dentate granule cells (dgc), Hippocampus

Organism: Mus musculus
Source: singleCellBase
Tissue: Hippocampus

Markers, PMID 33084572 (5):
- Nrgn (neurogranin)
- Neurod2 (neurogenic differentiation 2)
- Fh12
- Slc17a7 (solute carrier family 17 (sodium-dependent inorganic phosphate cotransporter), member 7)
- Nrn1 (neuritin 1)

Papers: Developmental, cellular, and behavioral phenotypes in a Mouse model of congenital hypoplasia of the dentate gyrus
